PMC3060339-emmm0003-0089-SD1.pdf-46-ETS1 ETS1
Homo sapiens, Enrichr library Rummagene transcription factors

Study: PMC3060339
Set type: gene sets mined from supplementary tables of open-access papers
Resource: https://rummagene.com/

Genes (127):
- ACKR5 (atypical chemokine receptor 5)
- ETS2 (ETS proto-oncogene 2, transcription factor)
- ETV3 (ETS variant transcription factor 3)
- EXOSC9 (exosome component 9)
- FHIT (fragile histidine triad diadenosine triphosphatase)
- FLI1 (Fli-1 proto-oncogene, ETS transcription factor)
- FLNA (filamin A)
- FTH1 (ferritin heavy chain 1)
- FUBP1 (far upstream element binding protein 1)
- FURIN (furin, paired basic amino acid cleaving enzyme)
- GABPB2 (GA binding protein transcription factor subunit beta 2)
- GCC2 (GRIP and coiled-coil domain containing 2)
- GNA12 (G protein subunit alpha 12)
- GPX1 (glutathione peroxidase 1)
- HLA-DOA (major histocompatibility complex, class II, DO alpha)
- HLA-DRA (major histocompatibility complex, class II, DR alpha)
- HMGA1 (high mobility group AT-hook 1)
- HOXA9 (homeobox A9)
- HSPA1A (heat shock protein family A (Hsp70) member 1A)
- HSPA8 (heat shock protein family A (Hsp70) member 8)
- HTATIP2 (HIV-1 Tat interactive protein 2)
- HUWE1 (HECT, UBA and WWE domain containing E3 ubiquitin protein ligase 1)
- ID2 (inhibitor of DNA binding 2)
- ID3 (inhibitor of DNA binding 3)
- IFNG (interferon gamma)
- IKZF1 (IKAROS family zinc finger 1)
- IL16 (interleukin 16)
- IL2RB (interleukin 2 receptor subunit beta)
- IL7R (interleukin 7 receptor)
- IRF1 (interferon regulatory factor 1)
- IRF8 (interferon regulatory factor 8)
- ITGAE (integrin subunit alpha E)
- ITK (IL2 inducible T cell kinase)
- JUN (Jun proto-oncogene, AP-1 transcription factor subunit)
- JUND (JunD proto-oncogene, AP-1 transcription factor subunit)
- KDM7A (lysine demethylase 7A)
- KIF17 (kinesin family member 17)
- KL (klotho)
- LFNG (LFNG O-fucosylpeptide 3-beta-N-acetylglucosaminyltransferase)
- LIMK2 (LIM domain kinase 2)
- LPP (LIM domain containing preferred translocation partner in lipoma)
- LSM14B (LSM family member 14B)
- LTBP1 (latent transforming growth factor beta binding protein 1)
- LY96 (lymphocyte antigen 96)
- MAP2K2 (mitogen-activated protein kinase kinase 2)
- MAP3K7 (mitogen-activated protein kinase kinase kinase 7)
- MCL1 (MCL1 apoptosis regulator, BCL2 family member)
- MDM4 (MDM4 regulator of p53)
- MGMT (O-6-methylguanine-DNA methyltransferase)
- MICA (MHC class I polypeptide-related sequence A)
- MICB (MHC class I polypeptide-related sequence B)
- MMADHC (metabolism of cobalamin associated D)
- MRTFA (myocardin related transcription factor A)
- MT1X (metallothionein 1X)
- MT2A (metallothionein 2A)
- MTFP1 (mitochondrial fission process 1)
- N4BP1 (NEDD4 binding protein 1)
- NEK7 (NIMA related kinase 7)
- NFAT5 (nuclear factor of activated T cells 5)
- NFATC2 (nuclear factor of activated T cells 2)
- NFKB2 (nuclear factor kappa B subunit 2)
- NR3C1 (nuclear receptor subfamily 3 group C member 1)
- NR4A2 (nuclear receptor subfamily 4 group A member 2)
- NRIP1 (nuclear receptor interacting protein 1)
- NUB1 (negative regulator of ubiquitin like proteins 1)
- OSM (oncostatin M)
- PAK1 (p21 (RAC1) activated kinase 1)
- PDCD4 (programmed cell death 4)
- PDE4B (phosphodiesterase 4B)
- PDE7A (phosphodiesterase 7A)
- PIK3R1 (phosphoinositide-3-kinase regulatory subunit 1)
- PLD1 (phospholipase D1)
- PLOD3 (procollagen-lysine,2-oxoglutarate 5-dioxygenase 3)
- PLPP1 (phospholipid phosphatase 1)
- PLXNC1 (plexin C1)
- PODXL (podocalyxin like)
- PPARD (peroxisome proliferator activated receptor delta)
- PPARG (peroxisome proliferator activated receptor gamma)
- PPM1M (protein phosphatase, Mg2+/Mn2+ dependent 1M)
- PPP1R16B (protein phosphatase 1 regulatory subunit 16B)
- PPP2R5C (protein phosphatase 2 regulatory subunit B'gamma)
- PPP4R3A (protein phosphatase 4 regulatory subunit 3A)
- PPP5C (protein phosphatase 5 catalytic subunit)
- PRDM16 (PR/SET domain 16)
- PRDX3 (peroxiredoxin 3)
- PRKCA (protein kinase C alpha)
- PRKCI (protein kinase C iota)
- PRKCQ (protein kinase C theta)
- PSMA6 (proteasome 20S subunit alpha 6)
- PTCH1 (patched 1)
- PTK2B (protein tyrosine kinase 2 beta)
- PTP4A3 (protein tyrosine phosphatase 4A3)
- PTPN6 (protein tyrosine phosphatase non-receptor type 6)
- PTPRA (protein tyrosine phosphatase receptor type A)
- PTPRJ (protein tyrosine phosphatase receptor type J)
- PURA (purine rich element binding protein A)
- RAB11FIP1 (RAB11 family interacting protein 1)
- RAD51B (RAD51 paralog B)
- RAP2B (RAP2B, member of RAS oncogene family)
- RARA (retinoic acid receptor alpha)
- RASSF5 (Ras association domain family member 5)
- RBM17 (RNA binding motif protein 17)
- RBPJ (recombination signal binding protein for immunoglobulin kappa J region)
- RHOB (ras homolog family member B)
- RND1 (Rho family GTPase 1)
- RNF144B (ring finger protein 144B)
- RPA1 (replication protein A1)
- RRM2B (ribonucleotide reductase regulatory TP53 inducible subunit M2B)
- RUNX1 (RUNX family transcription factor 1)
- RUNX2 (RUNX family transcription factor 2)
- S100A11 (S100 calcium binding protein A11)
- S1PR1 (sphingosine-1-phosphate receptor 1)
- SEMA4D (semaphorin 4D)
- SEPTIN9 (septin 9)
- SERTAD1 (SERTA domain containing 1)
- SERTAD2 (SERTA domain containing 2)
- SESTD1 (SEC14 and spectrin domain containing 1)
- SLC12A8 (solute carrier family 12 member 8)
- SMAD2 (SMAD family member 2)
- SMARCE1 (SWI/SNF related BAF chromatin remodeling complex subunit E1)
- SOCS1 (suppressor of cytokine signaling 1)
- SOCS2 (suppressor of cytokine signaling 2)
- SP100 (SP100 nuclear body protein)
- SPN (sialophorin)
- SSBP2 (single stranded DNA binding protein 2)
- SSBP3 (single stranded DNA binding protein 3)
- TAB2 (TGF-beta activated kinase 1 (MAP3K7) binding protein 2)
